BLISTERING, ACANTHOLYTIC, OF ORAL AND LARYNGEAL MUCOSA
Homo sapiens, Rat Genome Database disease ontology annotations

A disease characterized by suprabasal acantholytic blisters limited to the oral and laryngeal mucosa.

Identifier: DOID:9005119
Synonyms: ABOLM; acantholytic blistering of the oral and laryngeal mucosa
Parent terms: is a laryngeal disease; is a Oral Manifestations; is a Blister
Evidence codes: IAGP association of genotype and phenotype

Genes annotated directly (1):
- DSG3 (desmoglein 3): IAGP from ClinVar; IAGP from OMIM; IAGP from ClinVar PMID:25741868
